# Hepa-RG_cell

Organism: Homo sapiens
Source: Enrichr library Jensen TISSUES
Set type: genes or proteins expressed in a tissue or cell type
Resource: http://tissues.jensenlab.org/

Genes (23):
ABCB11, ABCC3, CYP1A2, CYP2B6, CYP2C19, CYP2C8, CYP2C9, CYP3A4, CYP4A11, CYP4F3, CYP8B1, F5H8K0, HSA-MIR-410-3P, HSA-MIR-628-3P, MIR641, NR1I2, NR1I3, PPIG, SLC10A1, SLC22A1, SLCO1B1, SLCO1B3, SLCO2B1
